# Lymphoplasmacytic lymphoma

Organism: Homo sapiens
Source: miEAA, MNDR precursor

microRNAs (9):
hsa-let-7d, hsa-mir-155, hsa-mir-184, hsa-mir-206, hsa-mir-363, hsa-mir-494, hsa-mir-9-1, hsa-mir-9-2, hsa-mir-9-3
